Set: runx1t1
Organism: Homo sapiens
Source: Harmonizome dataset GeneRIF Biological Term Annotations
Set type: biological term
Association: gene-biological term associations from literature-supported statements describing functions of genes
Measurement: association by literature curation
runt-related transcription factor 1; translocated to, 1 (cyclin D-related). This gene encodes a member of the myeloid translocation gene family which interact with DNA-bound transcription factors and recruit a range of corepressors to facilitate transcriptional repression. The t(8;21)(q22;q22) translocation is one of the most frequent karyotypic abnormalities in acute myeloid leukemia. The translocation produces a chimeric gene made up of the 5'-region of the runt-related transcription factor 1 gene fused to the 3'-region of this gene. The chimeric protein is thought to associate with the nuclear corepressor/histone deacetylase complex to block hematopoietic differentiation. Alternative splicing results in multiple transcript variants. [provided by RefSeq, Nov 2010] (NCBI Entrez Gene Database, 862)

Genes (5):
RUNX1 RUNX1T1 SMAD4 TGFB1 TOP2A
